ZNF233 (zinc finger protein 233)
Homo sapiens, ChEA3 tissue library, prostate

Content: genes co-expressed with the factor in samples of this tissue

Co-expressed genes (300):
POU5F2, MBD5, ZNF493, ZNF37BP, SLFN12L, NXNL2, HLA-DQA1, NOPCHAP1, ZFP14, ERVW-1, EFCAB6, CCDC125, FGF13, ASPA, RPAP2, TMC2, B4GALNT2, FAM241A, ZNF519, TEX9, LHFPL5, TPH2, PDE6A, ZNF280D, TIGD1,
AL023806.1, SPATA6L, CLN5, PCDHA4, PLEKHA5, AKR1B15, ADAM32, HOOK3, ODF2L, FSIP2, FAM221A, C12orf76, CCDC122, ZNF667, ZSCAN30, N4BP2L2, FRK, ZNF506, DDHD1, AGO3, ABCA9, EFHC1, RP11-226E21.4, MTRFR, WDPCP,
RP11-455G16.1, OLA1P3, NEDD4, DYNAP, ZNF333, SHPRH, ZNF562, HTN3, MIPOL1, KLF8, ZNF26, KLRD1, TCAF2, INTU, SLC14A2, RP11-484L7.2, STK33, SMAD2, NPAP1, ADH4, CCDC30, CFLAR, ATP9B, KYNU, CYB5R4,
ZDHHC15, ZNF670-ZNF695, IGFL4, MDM4, ATXN3, HTN1, ZNF224, INTS6, HELB, ZNF439, MPV17L, C4BPB, TMEM45A, GCC2, WHAMMP2, C8orf34, ACSM2A, ARHGAP15, KCNE4, KLHL6, EYS, APOL4, ZNF793, CYB5R5, GK5,
TBCK, CAPS2, REL, ZNF445, CTD-2554C21.2, ALG11, ICA1L, ZNF814, KCNV1, LINC02898, AC109486.1, ABCA6, GPR155, SPEF2, CA5B, TCTN1, CCDC169, GADL1, NKTR, LRP2BP, ZNF37A, RP11-153M7.3, LCLAT1, FAM227A, HYKK,
FBXL20, ANKLE1, SHC4, RP11-307A17.2, ZNF891, GALR1, ZNF470, ZNF431, PCDHGA8, ACSM2B, GOLGA2P5, FAM47E, ITK, KPNA5, TRAPPC3L, NIBAN3, ZC3H11D, CPLANE1, ARL17B, ZNF587B, BBIP1, AC008072.1, MYORG, DPY19L3, KIAA0825,
DNAH7, TET2, ZNF660, WTIP, ATP10B, TVP23C, LRCH3, KATNAL2, DNAJC10, RP5-1000K24.2, TMEM212, PHC3, RP11-10O17.1, KIR3DX1, ZNF382, CCDC66, ASB3, GSG1, ABCA5, ARID1B, PGBD2, NOTCH2NLA, CATSPER2, SFT2D2, RABGAP1L,
CDKL5, TTC7B, BLOC1S6, DPY19L2P2, RP11-124L9.2, FCRL5, ACOT11, ORC4, ZNF621, GTF2IRD2, MACROD2, BEST3, ANKRD36, LRRN3, SPATA31G1, UNC80, PAPPA, CC2D2A, AC024560.3, ESRRG, PARP11, ASB4, HERC2P9, SANBR, PIAS2,
PFN1P2, PPP5D1P, AC092881.1, ASTN2, ZNF875, PRDM7, AC073333.1, CSPG4P12, ZNF850, RP11-308D16.2, GPR82, ZNF528, SULT1B1, HTRA4, KIAA1328, ZNF568, CRYBB2P1, NBPF9, CEP43, PXYLP1, PUS7L, CSMD3, ZNF225, AKAP19, KRABD5,
CARD8, CD302, ZNF549, EFCAB13, ARL10, RGPD5, KIAA2012, GYG2P1, KLHL33, ZNF587, RP11-646I6.3, DMAC2L, POLR2J2, ZNF347, ABI2, SLC1A6, ZNF283, DRC8, ZNF200, RP11-437B10.1, CCDC171, SLC35E3, AMN1, REV3L, UBN2,
SLC35A3, PLA2R1, FBXL2, ZNF708, UGGT2, FARP1, GPALPP1, BAZ2B, LONRF2, ZBTB20, MYLK3, RP11-9J18.1, EPPIN, RBM47, XAF1, INO80C, PCCA, POC1B, THAP6, TBC1D8B, MTO1, AC009060.1, MAGI2, ZNF440, HLA-L,
ZNF471, PPP2R2B, OPHN1, F2RL2, PBOV1, CNKSR3, ALPK1, ZNF585A, TOGARAM2, CCDC148, SLC27A5, INO80D, ADCY2, DELEC1, PPIP5K2, GLIPR1L2, LPP, FBXO15, PARD3B, TAB3, AC074141.3, CACNB4, PRDM5, MYSM1, DIP2C-AS1
